celiac disease
Homo sapiens, Harmonizome dataset HPO Gene-Disease Associations

A food allergy that is caused by a reaction located_in small intestine to gliadin, a prolamin (gluten protein) found in wheat, and similar proteins found in the crops of the tribe Triticeae. The disease is associated with HLA-DQ gene. It has_symptom abdominal pain, has_symptom constipation, has_symptom diarrhea, has_symptom nausea and vomiting, and has_symptom loss of appetite.. A malabsorption syndrome that is precipitated by the ingestion of GLUTEN-containing foods, such as wheat, rye, and barley. It is characterized by INFLAMMATION of the SMALL INTESTINE, loss of MICROVILLI structure, failed INTESTINAL ABSORPTION, and MALNUTRITION.|A food hypersensitivity that is caused by a reaction located_in small intestine to gliadin, a prolamin (gluten protein) found in wheat, and similar proteins found in the crops of the tribe Triticeae. The disease is associated with HLA-DQ gene. It has_symptom abdominal pain, has_symptom constipation, has_symptom diarrhea, has_symptom nausea and vomiting, and has_symptom loss of appetite.|A malabsorption syndrome that is precipitated by the ingestion of foods containing GLUTEN, such as wheat, rye, and barley. It is characterized by INFLAMMATION of the SMALL INTESTINE, loss of MICROVILLI structure, failed INTESTINAL ABSORPTION, and MALNUTRITION. (Experimental Factor Ontology, EFO_0001060)

Link: http://compbio.charite.de/hpoweb/showterm?id=HP:0002608
Set type: phenotype
Association: gene-phenotype associations by mapping disease genes to disease phenotypes
Measurement: association by data aggregation

Genes (2):
SRCAP, STAT3
